# NAD transmembrane transporter activity

Organism: Aspergillus nidulans FGSC A4
Source: Gene Ontology annotations
Aspect: molecular function
Evidence codes: IBA biological aspect of ancestor

Enables the transfer of NAD from one side of a membrane to the other.

Genes annotated directly (1):
- pmp47 (putative peroxisomal membrane protein Pmp47): enables, IBA

Identifier: GO:0051724
Synonyms: NAD (oxidized) transporter activity; NAD (reduced) transporter activity; NAD+ transporter activity; NADH transporter activity; nicotinamide adenine dinucleotide transmembrane transporter activity; oxidized NAD transporter activity
Parent terms: is a adenine nucleotide transmembrane transporter activity
